regulation of DNA biosynthetic process (GO:2000278)
Homo sapiens, miEAA, GO Annotations indirect mature

microRNAs (275):
hsa-miR-4434, hsa-miR-4443, hsa-miR-376c-3p, hsa-miR-3197, hsa-miR-650, hsa-miR-449c-5p, hsa-miR-3934-3p, hsa-miR-221-3p, hsa-miR-219b-3p, hsa-miR-181d-3p, hsa-miR-4745-5p, hsa-miR-8068, hsa-miR-3622a-5p, hsa-miR-7106-5p, hsa-miR-4328, hsa-miR-335-5p, hsa-miR-3175, hsa-miR-6823-3p, hsa-miR-6773-3p, hsa-miR-122-5p, hsa-miR-940, hsa-miR-514b-3p, hsa-miR-891a-3p, hsa-miR-4289, hsa-miR-10a-5p,
hsa-miR-4306, hsa-miR-3681-3p, hsa-miR-183-5p, hsa-miR-1245b-3p, hsa-miR-30d-5p, hsa-miR-29b-3p, hsa-miR-1255a, hsa-miR-6515-5p, hsa-miR-4454, hsa-miR-4676-5p, hsa-miR-4719, hsa-miR-30e-5p, hsa-miR-5011-5p, hsa-miR-1273h-5p, hsa-miR-5010-5p, hsa-miR-3689c, hsa-miR-450a-2-3p, hsa-miR-5008-3p, hsa-miR-4761-3p, hsa-miR-3689a-3p, hsa-miR-4435, hsa-miR-663b, hsa-miR-7108-5p, hsa-miR-6751-5p, hsa-miR-2467-3p,
hsa-miR-3928-5p, hsa-miR-7107-5p, hsa-miR-1285-5p, hsa-miR-106b-5p, hsa-miR-1255b-5p, hsa-miR-188-5p, hsa-miR-6126, hsa-miR-3170, hsa-miR-4763-3p, hsa-miR-6893-5p, hsa-miR-6803-5p, hsa-miR-7110-3p, hsa-miR-6756-3p, hsa-miR-106a-3p, hsa-miR-6825-5p, hsa-miR-6855-5p, hsa-miR-124-3p, hsa-miR-5698, hsa-miR-7-5p, hsa-miR-4635, hsa-miR-514a-3p, hsa-miR-3150b-3p, hsa-miR-155-5p, hsa-miR-4699-5p, hsa-miR-504-3p,
hsa-miR-6809-3p, hsa-miR-6873-3p, hsa-miR-6797-5p, hsa-miR-382-3p, hsa-miR-7851-3p, hsa-miR-6765-5p, hsa-miR-6801-5p, hsa-miR-6790-3p, hsa-miR-3913-5p, hsa-miR-3191-3p, hsa-miR-1207-5p, hsa-miR-6763-5p, hsa-miR-1976, hsa-miR-185-5p, hsa-miR-4260, hsa-miR-342-5p, hsa-miR-30c-5p, hsa-miR-4642, hsa-miR-3150a-3p, hsa-miR-548an, hsa-miR-6821-3p, hsa-miR-5187-3p, hsa-miR-5572, hsa-miR-6844, hsa-miR-128-3p,
hsa-miR-8485, hsa-miR-6731-5p, hsa-miR-3714, hsa-miR-491-5p, hsa-miR-6780a-5p, hsa-miR-6757-5p, hsa-miR-378a-5p, hsa-miR-1302, hsa-miR-6130, hsa-miR-562, hsa-miR-1249-5p, hsa-miR-203a-5p, hsa-miR-5010-3p, hsa-miR-1286, hsa-miR-4427, hsa-miR-4481, hsa-miR-6499-3p, hsa-miR-1914-5p, hsa-miR-4430, hsa-miR-145-5p, hsa-miR-24-3p, hsa-miR-6864-5p, hsa-miR-6806-3p, hsa-miR-873-3p, hsa-miR-758-3p,
hsa-miR-6858-3p, hsa-miR-5088-3p, hsa-miR-4680-3p, hsa-miR-3972, hsa-miR-1908-5p, hsa-miR-5693, hsa-miR-324-3p, hsa-miR-3179, hsa-miR-4665-5p, hsa-miR-21-5p, hsa-miR-4662a-5p, hsa-miR-6511a-5p, hsa-miR-6769a-3p, hsa-miR-143-3p, hsa-miR-3664-5p, hsa-miR-4280, hsa-miR-4665-3p, hsa-miR-3194-5p, hsa-miR-484, hsa-miR-138-5p, hsa-miR-4797-5p, hsa-miR-1248, hsa-miR-130b-5p, hsa-miR-7109-5p, hsa-miR-6086,
hsa-miR-4639-3p, hsa-miR-6854-5p, hsa-miR-4716-3p, hsa-miR-5692a, hsa-miR-1972, hsa-miR-6836-5p, hsa-miR-193b-3p, hsa-miR-3154, hsa-miR-4510, hsa-miR-5582-5p, hsa-miR-6822-3p, hsa-miR-4316, hsa-miR-500b-3p, hsa-miR-4423-3p, hsa-miR-6794-3p, hsa-miR-6737-3p, hsa-miR-4770, hsa-miR-377-5p, hsa-miR-215-3p, hsa-miR-511-5p, hsa-miR-1234-3p, hsa-miR-6736-3p, hsa-miR-663a, hsa-miR-320e, hsa-miR-526b-5p,
hsa-miR-1910-3p, hsa-miR-6827-5p, hsa-miR-6794-5p, hsa-miR-4516, hsa-miR-7157-3p, hsa-miR-1277-5p, hsa-miR-6830-3p, hsa-miR-7155-5p, hsa-miR-4784, hsa-let-7d-5p, hsa-miR-575, hsa-miR-6795-5p, hsa-miR-765, hsa-miR-92a-1-5p, hsa-miR-3177-5p, hsa-miR-6833-3p, hsa-miR-3689b-3p, hsa-miR-6866-3p, hsa-miR-4257, hsa-miR-1202, hsa-miR-6500-3p, hsa-miR-30a-5p, hsa-miR-3127-3p, hsa-miR-4753-3p, hsa-miR-6828-5p,
hsa-miR-216a-3p, hsa-miR-3652, hsa-miR-6787-5p, hsa-miR-4463, hsa-miR-4525, hsa-miR-1294, hsa-miR-6817-3p, hsa-miR-6129, hsa-miR-3919, hsa-miR-1225-3p, hsa-miR-8085, hsa-miR-193b-5p, hsa-miR-4736, hsa-miR-1343-5p, hsa-miR-545-5p, hsa-miR-143-5p, hsa-miR-4650-5p, hsa-miR-34b-5p, hsa-miR-1296-3p, hsa-miR-939-5p, hsa-miR-2114-3p, hsa-miR-5088-5p, hsa-miR-30b-3p, hsa-miR-6879-3p, hsa-miR-4768-5p,
hsa-miR-142-3p, hsa-miR-6133, hsa-miR-192-5p, hsa-miR-4709-3p, hsa-miR-4655-5p, hsa-miR-219a-2-3p, hsa-let-7a-2-3p, hsa-miR-127-5p, hsa-miR-7515, hsa-miR-26b-5p, hsa-miR-2682-5p, hsa-miR-193a-5p, hsa-miR-3135b, hsa-miR-92a-3p, hsa-miR-383-3p, hsa-miR-214-3p, hsa-miR-5683, hsa-miR-3192-5p, hsa-miR-5703, hsa-miR-548q, hsa-miR-6887-5p, hsa-miR-649, hsa-miR-432-5p, hsa-let-7g-3p, hsa-miR-331-3p,
hsa-miR-6132, hsa-miR-3122, hsa-miR-6770-5p, hsa-miR-6088, hsa-miR-6510-5p, hsa-miR-3065-3p, hsa-miR-5187-5p, hsa-miR-6808-5p, hsa-miR-6787-3p, hsa-miR-7150, hsa-miR-1275, hsa-miR-9500, hsa-miR-4425, hsa-miR-2277-3p, hsa-miR-6744-5p, hsa-miR-493-5p, hsa-miR-410-3p, hsa-miR-4298, hsa-miR-3163, hsa-miR-4756-3p, hsa-miR-4684-3p, hsa-miR-30b-5p, hsa-miR-6127, hsa-miR-6779-5p, hsa-miR-3614-5p
